Organism: Rattus norvegicus
Source: Rat Genome Database disease ontology annotations
Evidence codes: ISO sequence orthology; ISS sequence or structural similarity

Genes annotated directly (1):
- Coch (cochlin): ISO from CTD; ISO from OMIM; ISO from ClinVar PMID:16078052; 1 more

Disease: autosomal dominant nonsyndromic deafness 9
An autosomal dominant nonsyndromic deafness that is characterized by postlingual onset in the second decade with high frequency progressive hearing loss and has material basis in mutation in the COCH gene on chromosome 14q12.
Identifier: DOID:0110593
Synonyms: autosomal dominant deafness 9; AUTOSOMAL DOMINANT NONSYNDROMIC HEARING LOSS 9; DFNA9
Parent terms: is a autosomal dominant nonsyndromic deafness
